microRNA set: AUGGCAG
Species: Gallus gallus
Database: miEAA, miRBase Seed family mature

microRNAs (1):
gga-miR-7460-5p
